RNA polymerase I cis-regulatory region sequence-specific DNA binding (GO:0001165)
Homo sapiens, miEAA, GO Annotations indirect mature

microRNAs (89):
hsa-miR-298, hsa-miR-507, hsa-miR-1197, hsa-miR-589-3p, hsa-miR-6798-5p, hsa-miR-6870-5p, hsa-miR-1-3p, hsa-miR-1293, hsa-miR-18a-3p, hsa-miR-362-3p, hsa-miR-6745, hsa-miR-342-5p, hsa-miR-6763-5p, hsa-miR-6511a-5p, hsa-miR-3150a-3p, hsa-miR-10a-5p, hsa-miR-625-5p, hsa-miR-4726-5p, hsa-miR-3657, hsa-miR-6825-5p, hsa-miR-760, hsa-miR-5010-5p, hsa-miR-3202, hsa-miR-6885-5p, hsa-miR-491-5p,
hsa-miR-3941, hsa-miR-7111-5p, hsa-miR-4525, hsa-miR-6747-5p, hsa-miR-3175, hsa-miR-328-5p, hsa-miR-3680-3p, hsa-miR-4723-5p, hsa-miR-6737-5p, hsa-miR-4481, hsa-miR-6783-5p, hsa-miR-6819-5p, hsa-miR-342-3p, hsa-miR-4795-5p, hsa-miR-484, hsa-miR-122-5p, hsa-miR-4664-5p, hsa-miR-6809-5p, hsa-miR-6124, hsa-miR-4640-5p, hsa-miR-1296-3p, hsa-miR-603, hsa-miR-939-5p, hsa-miR-1343-5p, hsa-miR-6878-5p,
hsa-miR-608, hsa-miR-6766-5p, hsa-let-7b-5p, hsa-miR-5698, hsa-miR-4745-5p, hsa-miR-4651, hsa-miR-6871-5p, hsa-miR-363-5p, hsa-miR-6876-5p, hsa-miR-557, hsa-miR-519b-3p, hsa-miR-1275, hsa-miR-519c-3p, hsa-miR-4665-5p, hsa-miR-8485, hsa-miR-4475, hsa-miR-4755-3p, hsa-miR-450b-5p, hsa-miR-328-3p, hsa-miR-329-3p, hsa-miR-140-3p, hsa-miR-6508-3p, hsa-miR-3179, hsa-miR-6742-5p, hsa-miR-6748-5p,
hsa-miR-4476, hsa-miR-216b-3p, hsa-miR-7845-5p, hsa-miR-1233-5p, hsa-miR-519a-3p, hsa-miR-6812-5p, hsa-miR-4483, hsa-miR-8064, hsa-miR-466, hsa-miR-4672, hsa-miR-3117-3p, hsa-miR-6716-5p, hsa-miR-6756-5p, hsa-miR-26a-5p
